Organism: Mus musculus
Source: Mouse Genome Informatics, Mammalian Phenotype annotations of single-gene genotypes

Genes whose perturbation gives this phenotype (2):
- Ace2 (angiotensin converting enzyme 2): Ace2<tm1Pngr>/Ace2<tm1Pngr> PMID:16001071; Ace2<tm1Pngr>/Y PMID:16001071; Ace2<tm1Pngr>/Ace2<tm1Pngr> PMID:24800825; 1 more
- Dpp4 (dipeptidylpeptidase 4): Dpp4<em1Rba>/Dpp4<em1Rba> PMID:27892925; Dpp4<em1Rba>/Dpp4<+> PMID:27892925

Phenotype: increased susceptibility to pulmonary hyaline membrane formation
increased likelihood of the presence of an eosinophilic hyaline (glass-like) material composed of fibrin, proteinaceous exudate and cellular debris, and lining or filling the alveoli, alveolar ducts and bronchioles
Identifier: MP:0012041
Synonyms: decreased resistance to pulmonary hyaline membrane formation; susceptible to pulmonary hyaline membrane formation
Parent terms: is a pulmonary hyaline membrane formation; is a abnormal susceptibility to pulmonary hyaline membrane formation
